Disease: West Nile fever
Species: Drosophila melanogaster
Database: Alliance of Genome Resources disease annotations
Description: A viral infectious disease that results in infection, has material basis in West Nile virus (Orthoflavivirus nilense), which is transmitted by Culex and transmitted by Aedes mosquitoes. The infection has symptom fever, has symptom sore throat, has symptom headache, has symptom body ache, has symptom nausea, has symptom maculopapular rash and has symptom vomiting.
Identifier: DOID:2366
Synonyms: West Nile fever meningitis; West Nile Fever meningoencephalitis; West Nile Fever Myelitis; WEST NILE VIRUS, SUSCEPTIBILITY TO
Parent terms: is a Flavivirus Infections; is a Arbovirus Encephalitis
Evidence codes: IEA electronic annotation

Associated genes (1):
- Gnf1 (Germ line transcription factor 1): implicated via orthology, IEA based on RFC1 (Hsa)
